Organism: Homo sapiens
Source: DoRothEA
Confidence scale: A (highest, curated) to E (lowest, predicted from motifs or co-expression)

Confidence C, positive mode of regulation (51):
LDLR, TPM3, TLE3, PI4KA, FDFT1, POR, STAT3, ATF7IP2, MARCHF3, TXNIP, USP42, PCBP1, ANKRD11, CTTN, GATAD2A, FOXK1, MED15, ZBTB35, SEMA4B, TRAPPC10, OSBPL9, ZSCAN31, SNAP23, NEDD4L, CLEC16A,
MARK2, XPO7, DIXDC1, CMBL, MGRN1, KDM6B, ITPR1, VPS13D, TLK1, WEE1, PHF12, DNAJB6, ARID5B, PTP4A2, DPP9, HNRNPF, SMURF1, PICALM, UBE2D3, ST7, XXYLT1, NSUN4, MNT, MTHFR, AKT2,
TSC22D2

Transcription factor: FOXK2 (forkhead box K2)
